Structure: sclerotome
Species: Mus musculus
Database: Alliance of Genome Resources curated wild-type expression
Identifier: EMAPA:31159
Parent terms: part of somite
Child terms with annotated genes: trunk sclerotome (66); tail sclerotome (34)
Aspect: anatomical structure

Genes expressed here (132):
- Acan (aggrecan): (TS21, RNA in situ) PMID:16678811; (TS19, RNA in situ) PMID:16678811
- Acta2 (actin alpha 2, smooth muscle, aorta): (TS20, immunohistochemistry) PMID:11731255
- Adm (adrenomedullin): (TS20, immunohistochemistry) PMID:9724050
- Aff1 (AF4/FMR2 family, member 1): (TS20, RNA in situ) PMID:9365243; (TS19, RNA in situ) PMID:9365243
- Aimp1 (aminoacyl tRNA synthetase complex-interacting multifunctional protein 1): (TS19, RNA in situ) PMID:9770485
- Amer3 (APC membrane recruitment 3): (TS17, RNA in situ) PMID:20503382
- Ano5 (anoctamin 5): (TS22, RNA in situ) PMID:17418107
- Anxa5 (annexin A5): (TS20, immunohistochemistry) PMID:11731255
- Bmpr1b (bone morphogenetic protein receptor, type 1B): (TS20, RNA in situ) PMID:7750489; (TS17, RNA in situ) PMID:10631182; 1 more
- Casp3 (caspase 3): (TS17, immunohistochemistry) PMID:20236942
- Ccn1 (cellular communication network factor 1): (TS20, RNA in situ) PMID:1419914; (TS21, RNA in situ) PMID:1419914; 1 more
- Cdh11 (cadherin 11): (TS19, RNA in situ) PMID:7750649; (TS20, RNA in situ) PMID:7750649; 2 more
- Cdkn1c (cyclin dependent kinase inhibitor 1C): (TS20, RNA in situ) PMID:15888726
- Cobl (cordon-bleu WH2 repeat): (TS15, knock-in reporter) PMID:7586755
- Col11a1 (collagen, type XI, alpha 1): (TS19, RNA in situ) PMID:9560475; (TS20, RNA in situ) PMID:9560475
- Col11a2 (collagen, type XI, alpha 2): (TS20, RNA in situ) PMID:9560475; (TS19, RNA in situ) PMID:9560475
- Col1a1 (collagen, type I, alpha 1): (TS17, RNA in situ) PMID:8785585
- Col1a2 (collagen, type I, alpha 2): (TS17, RNA in situ) PMID:8785585
- Col2a1 (collagen, type II, alpha 1): (TS17, RNA in situ) PMID:9755172; (TS19, immunohistochemistry) PMID:20236942; 7 more
- Col3a1 (collagen, type III, alpha 1): (TS20, RNA in situ) PMID:8785585
- Cyp17a1 (cytochrome P450, family 17, subfamily a, polypeptide 1): (TS16, immunohistochemistry) PMID:7588260
- Dusp6 (dual specificity phosphatase 6): (TS19, RNA in situ) PMID:12128234; (TS15, RNA in situ) PMID:12128234
- Efemp1 (epidermal growth factor-containing fibulin-like extracellular matrix protein 1): (TS15, RNA in situ) PMID:12915309
- Ehd1 (EH-domain containing 1): (TS17, RNA in situ) PMID:10395801
- Elk3 (ETS transcription factor ELK3): (TS20, RNA in situ) PMID:11287193; (TS17, RNA in situ) PMID:11287193
- En1 (engrailed 1): (TS17, RNA in situ) PMID:15162501; (TS20, immunohistochemistry) PMID:19940436; 2 more
- Ets1 (Ets proto-oncogene 1, transcription factor): (TS18, RNA in situ) PMID:8179996
- Etv1 (ets variant 1): (TS17, RNA in situ) PMID:9285689
- Etv4 (ets variant 4): (TS17, RNA in situ) PMID:9285689
- Etv5 (ets variant 5): (TS17, RNA in situ) PMID:9285689
- Fgfr1 (fibroblast growth factor receptor 1): (TS20, RNA in situ) PMID:1315677; (TS15, RNA in situ) PMID:1315677; 1 more
- Fgfr2 (fibroblast growth factor receptor 2): (TS17, RNA in situ) PMID:1315677; (TS15, RNA in situ) PMID:1315677; 1 more
- Fjx1 (four jointed box 1): (TS19, RNA in situ) PMID:16145673
- Fn1 (fibronectin 1): (TS17, RNA in situ) PMID:26845241; (TS19, RNA in situ) PMID:26845241
- Foxc1 (forkhead box C1): (TS15, knock-in reporter) PMID:9635428; (TS19, knock-in reporter) PMID:9635428
- Foxc2 (forkhead box C2): (TS17, RNA in situ) PMID:8674414
- Foxd2 (forkhead box D2): (TS20, RNA in situ) PMID:9510020; (TS15, RNA in situ) PMID:9510020
- Foxf1 (forkhead box F1): (TS20, RNA in situ) PMID:27166834
- Foxf2 (forkhead box F2): (TS17, RNA in situ) PMID:14745957; (TS19, RNA in situ) PMID:14745957; 1 more
- Gas1 (growth arrest specific 1): (TS15, RNA in situ) PMID:11231094
- Gata6 (GATA binding protein 6): (TS20, immunohistochemistry) PMID:14516673
- Gli1 (GLI-Kruppel family member GLI1): (TS15, RNA in situ) PMID:14602680; (TS17, RNA in situ) PMID:9152005
- Gli2 (GLI-Kruppel family member GLI2): (TS15, RNA in situ) PMID:14602680
- Gli3 (GLI-Kruppel family member GLI3): (TS15, RNA in situ) PMID:14602680
- Gtf2ird1 (general transcription factor II I repeat domain-containing 1): (TS17, knock-in reporter) PMID:17239664
- Heyl (hairy/enhancer-of-split related with YRPW motif-like): (TS17, RNA in situ) PMID:10588864
- Hgf (hepatocyte growth factor): (TS15, RT-PCR) PMID:8982163
- Hhip (Hedgehog-interacting protein): (TS17, RNA in situ) PMID:10050855
- Hic1 (hypermethylated in cancer 1): (TS15, RNA in situ) PMID:10072440; (TS17, RNA in situ) PMID:10072440
- Hivep1 (human immunodeficiency virus type I enhancer binding protein 1): (TS15, RNA in situ) PMID:10825206
- Hlx (H2.0-like homeobox): (TS17, RNA in situ) PMID:8901056; (TS22, RNA in situ) PMID:8901056; 4 more
- Hmga1 (high mobility group AT-hook 1): (TS17, RNA in situ) PMID:8957086
- Hmgb1 (high mobility group box 1): (TS17, RNA in situ) PMID:8180479
- Hoxa5 (homeobox A5): (TS20, RNA in situ) PMID:2891502
- Hoxb6 (homeobox B6): (TS19, RNA in situ) PMID:8104549
- Hoxc8 (homeobox C8): (TS19, RNA in situ) PMID:15674821
- Hoxd11 (homeobox D11): (TS20, RNA in situ) PMID:1676674; (TS19, RNA in situ) PMID:9733096; 1 more
- Hoxd12 (homeobox D12): (TS19, RNA in situ) PMID:9733096
- Hoxd9 (homeobox D9): (TS20, RNA in situ) PMID:1676674
- Id1 (inhibitor of DNA binding 1, HLH protein): (TS19, RNA in situ) PMID:8922523; (TS19, RNA in situ) PMID:8853903; 8 more
- Id2 (inhibitor of DNA binding 2): (TS19, RNA in situ) PMID:8922523
- Id3 (inhibitor of DNA binding 3): (TS19, RNA in situ) PMID:7655079; (TS19, RNA in situ) PMID:8922523; 3 more
- Kirrel1 (kirre like nephrin family adhesion molecule 1): (TS17, RNA in situ) PMID:22205279; (TS15, RNA in situ) PMID:22205279; 1 more
- Krit1 (KRIT1, ankyrin repeat containing): (TS20, RNA in situ) PMID:12204286; (TS19, RNA in situ) PMID:12204286; 1 more
- M6pr (mannose-6-phosphate receptor, cation dependent): (TS19, RNA in situ) PMID:1319896; (TS21, RNA in situ) PMID:1319896
- Mdfi (MyoD family inhibitor): (TS19, RNA in situ) PMID:8797820
- Mdk (midkine): (TS19, RNA in situ) PMID:1689730
- Meox1 (mesenchyme homeobox 1): (TS14, immunohistochemistry) PMID:7734393; (TS17, RNA in situ) PMID:15162501; 1 more
- Meox2 (mesenchyme homeobox 2): (TS14, immunohistochemistry) PMID:9118475; (TS17, RNA in situ) PMID:12490554
- Met (met proto-oncogene, receptor tyrosine kinase): (TS15, RNA in situ) PMID:8631159
- Mir27b (microRNA 27b): (TS17, RNA in situ) PMID:19666532
- Nbl1 (NBL1, DAN family BMP antagonist): (TS18, RNA in situ) PMID:9831647; (TS20, RNA in situ) PMID:9831647; 1 more
- Ncam1 (neural cell adhesion molecule 1): (TS15, immunohistochemistry) PMID:8176756
- Ncor2 (nuclear receptor co-repressor 2): (TS19, RNA in situ) PMID:10097068
- Ndrg2 (N-myc downstream regulated gene 2): (TS17, RNA in situ) PMID:22819676; (TS17, immunohistochemistry) PMID:22819676
- Nkx3-1 (NK3 homeobox 1): (TS19, RNA in situ) PMID:17477400; (TS15, RNA in situ) PMID:17078065; 2 more
- Nkx3-2 (NK3 homeobox 2): (TS19, RNA in situ) PMID:17477400; (TS19, RNA in situ) PMID:12490554; 12 more
- Nrp2 (neuropilin 2): (TS15, immunohistochemistry) PMID:19386662
- P4ha3 (procollagen-proline, 2-oxoglutarate 4-dioxygenase (proline 4-hydroxylase), alpha polypeptide III): (TS22, RNA in situ) PMID:41999892
- Pax1 (paired box 1): (TS15, RNA in situ) PMID:9389448; (TS15, RNA in situ) PMID:9664688; 51 more
- Pax9 (paired box 9): (TS15, RNA in situ) PMID:14602680; (TS15, RNA in situ) PMID:14960495; 7 more
- Pbx1 (pre B cell leukemia homeobox 1): (TS17, immunohistochemistry) PMID:11118899
- Pecam1 (platelet/endothelial cell adhesion molecule 1): (TS20, immunohistochemistry) PMID:11731255
- Pkd1 (polycystin 1, transient receptor potential channel interacting): (TS19, RNA in situ) PMID:10781953
- Pkd2 (polycystin 2, transient receptor potential cation channel): (TS19, RNA in situ) PMID:10781953
- Plagl1 (pleiomorphic adenoma gene-like 1): (TS20, RNA in situ) PMID:15888726
- Prdm16 (PR domain containing 16): (TS19, RNA in situ) PMID:19853285
- Prrx2 (paired related homeobox 2): (TS20, RNA in situ) PMID:1680375; (TS17, RNA in situ) PMID:1680375
- Ptch1 (patched 1): (TS17, RNA in situ) PMID:9152005
- Rarg (retinoic acid receptor, gamma): (TS17, RNA in situ) PMID:10842077
- Ret (ret proto-oncogene): (TS15, RNA in situ) PMID:8306871
- Robo1 (roundabout guidance receptor 1): (TS19, RNA in situ) PMID:10433822
- S100a4 (S100 calcium binding protein A4): (TS20, RNA in situ) PMID:7615639
- Scx (scleraxis scleraxis bHLH transcription factor): (TS19, RNA in situ) PMID:22228095; (TS19, RNA in situ) PMID:12168674; 1 more
- Sdc2 (syndecan 2): (TS20, immunohistochemistry) PMID:8187643
- Sema3a (sema domain, immunoglobulin domain (Ig), short basic domain, secreted, (semaphorin) 3A): (TS21, knock-in reporter) PMID:9331345; (TS20, knock-in reporter) PMID:9331345
- Septin9 (septin 9): (TS15, RNA in situ) PMID:12039034
- Set (SET nuclear proto-oncogene): (TS17, RNA in situ) PMID:10847589; (TS19, RNA in situ) PMID:10847589
- Six2 (sine oculis-related homeobox 2): (TS20, immunohistochemistry) PMID:9551859
- Slit2 (slit guidance ligand 2): (TS19, RNA in situ) PMID:10433822
- Smad9 (SMAD family member 9): (TS17, knock-in reporter) PMID:16765933
- Snai1 (snail family zinc finger 1): (TS15, RNA in situ) PMID:9671584; (TS17, RNA in situ) PMID:1483390
- Sox11 (SRY (sex determining region Y)-box 11): (TS15, RNA in situ) PMID:20596238
- Sox12 (SRY (sex determining region Y)-box 12): (TS15, RNA in situ) PMID:20596238
- Sox4 (SRY (sex determining region Y)-box 4): (TS15, RNA in situ) PMID:20596238
- Sox5 (SRY (sex determining region Y)-box 5): (TS19, RNA in situ) PMID:16678811; (TS17, RNA in situ) PMID:9755172
- Sox6 (SRY (sex determining region Y)-box 6): (TS19, RNA in situ) PMID:16678811; (TS17, RNA in situ) PMID:9755172
- Sox9 (SRY (sex determining region Y)-box 9): (TS21, immunohistochemistry) PMID:16678811; (TS20, RNA in situ) PMID:12895028; 12 more
- Stc1 (stanniocalcin 1): (TS19, RNA in situ) PMID:11691643; (TS19, immunohistochemistry) PMID:11691643
- Sulf1 (sulfatase 1): (TS19, RNA in situ) PMID:17593974
- Sulf2 (sulfatase 2): (TS19, RNA in situ) PMID:17593974
- Tbx1 (T-box 1): (TS17, RNA in situ) PMID:14975726; (TS19, RNA in situ) PMID:11412027
- Tbx18 (T-box18): (TS17, RNA in situ) PMID:22354863; (TS14, RNA in situ) PMID:11118889
- Tcf15 (transcription factor 15): (TS17, RNA in situ) PMID:15162501; (TS17, RNA in situ) PMID:14745966; 2 more
- Tgfb1 (transforming growth factor, beta 1): (TS21, immunohistochemistry) PMID:3320058; (TS20, immunohistochemistry) PMID:9724050
- Tgfb2 (transforming growth factor, beta 2): (TS20, RNA in situ) PMID:2015789
- Tgfb3 (transforming growth factor, beta 3): (TS20, RNA in situ) PMID:2015789
- Tle3 (transducin-like enhancer of split 3): (TS20, RNA in situ) PMID:8989517
- Tle4 (transducin-like enhancer of split 4): (TS17, immunohistochemistry) PMID:9572356
- Tmsb4x (thymosin, beta 4, X chromosome): (TS20, RNA in situ) PMID:7739809
- Twist1 (twist basic helix-loop-helix transcription factor 1): (TS17, RNA in situ) PMID:12124942; (TS17, RNA in situ) PMID:7589808; 4 more
- Twist2 (twist basic helix-loop-helix transcription factor 2): (TS19, RNA in situ) PMID:7589808; (TS20, RNA in situ) PMID:7589808
- Uncx (UNC homeobox): (TS17, RNA in situ) PMID:15162501; (TS17, RNA in situ) PMID:11747084; 1 more
- Vasn (vasorin): (TS20, knock-in reporter) PMID:22426063
- Vcam1 (vascular cell adhesion molecule 1): (TS19, immunohistochemistry) PMID:15366018
- Vcan (versican): (TS19, RNA in situ) PMID:9486530; (TS17, RNA in situ) PMID:9486530; 2 more
- Vps26b (VPS26 retromer complex component B): (TS19, RNA in situ) PMID:16190980; (TS20, RNA in situ) PMID:16190980
- Wnt2b (wingless-type MMTV integration siteWNT): (TS19, RNA in situ) PMID:18364260
- Wnt5b (WNT family member 5B): (TS19, RNA in situ) PMID:18364260
- Zic1 (zinc finger protein of the cerebellum 1): (TS15, RNA in situ) PMID:21930923; (TS15, RNA in situ) PMID:15895369
- Zic2 (zinc finger protein of the cerebellum 2): (TS15, RNA in situ) PMID:15895369
- Zic4 (zinc finger protein of the cerebellum 4): (TS17, RNA in situ) PMID:15895369; (TS15, RNA in situ) PMID:15895369

Further genes annotated to more specific terms (48):
Hoxb7, Bmp5, Aplnr, Sema3e, Bcor, Pdgfra, Hipk2, Ran, Crabp2, Mest, Prdm6, Nck1, Cfdp1, Extl1, Sned1, Mycn, Jun, Itga5, Sfrp2, Zfp24, Pdgfc, Hymai, Crabp1, Ror1, Nck2,
Dact1, Acvr1, Ror2, Emilin1, Sema5a, Sema6a, Fgf12, Bmper, Gal, Dnm3os, Cyp26b1, Lrrtm4, Flrt2, Tnc, Dpf3, Myf5, B3gnt5, Cited1, Tmsb10, Vegfd, Cyp26a1, Efnb2, Yaf2
